Organism: Homo sapiens
Source: DSigDB
Evidence: approved drug, ChEMBL activity

Targets (5):
- ATXN2 (ataxin 2): Potency 17782.8 nM
- CBX1 (chromobox 1): Potency 39810.7 nM
- DRD1 (dopamine receptor D1): Potency 10000.0 nM
- EHMT2 (euchromatic histone lysine methyltransferase 2): Potency 15003.0 nM
- HTT (huntingtin): Potency 28183.8 nM

Compound: promethazine
